# P00002 Alpha adrenergic receptor signaling pathway

Organism: Homo sapiens
Source: miEAA, miRWalk Pathways mature

microRNAs (34):
- hsa-miR-1-3p
- hsa-miR-205-5p
- hsa-miR-423-5p
- hsa-miR-155-5p
- hsa-miR-17-3p
- hsa-miR-215-5p
- hsa-miR-128-3p
- hsa-miR-32-5p
- hsa-miR-96-5p
- hsa-miR-335-5p
- hsa-miR-21-5p
- hsa-miR-424-5p
- hsa-miR-98-5p
- hsa-miR-9-5p
- hsa-miR-615-3p
- hsa-let-7b-5p
- hsa-miR-124-3p
- hsa-miR-192-5p
- hsa-miR-10b-5p
- hsa-miR-30c-5p
- hsa-miR-342-3p
- hsa-miR-19b-3p
- hsa-miR-505-3p
- hsa-miR-197-3p
- hsa-miR-92a-3p
- hsa-miR-24-2-5p
- hsa-miR-34a-5p
- hsa-miR-340-5p
- hsa-miR-26b-5p
- hsa-miR-31-5p
- hsa-miR-193b-3p
- hsa-miR-484
- hsa-miR-375-3p
- hsa-miR-30a-5p
